Organism: Mus musculus
Source: miEAA, miRWalk GO mature

microRNAs (10):
mmu-miR-199a-5p, mmu-miR-34a-5p, mmu-miR-7b-5p, mmu-miR-93-5p, mmu-miR-195a-5p, mmu-miR-9-5p, mmu-miR-26a-5p, mmu-miR-340-5p, mmu-miR-449a-5p, mmu-miR-324-3p

microRNA set: GO0055089 fatty acid homeostasis
